poly-pyrimidine tract binding
Macaca mulatta, Gene Ontology annotations

Binding to a stretch of pyrimidines (cytosine or uracil) in an RNA molecule.

Identifier: GO:0008187
Parent terms: is a single-stranded RNA binding
Child terms with annotated genes: poly(U) RNA binding (16); poly(C) RNA binding (1)
Aspect: molecular function
Evidence codes: IBA biological aspect of ancestor

Genes annotated directly (1):
- U2AF2 (U2 small nuclear RNA auxiliary factor 2): enables, IBA

Further genes annotated to more specific terms (17):
ATXN1 DAZAP1 DIS3L2 FMR1 HNRNPU IFIT5 KHDRBS1 KHDRBS2 MCRS1 MSI1 MSI2 PABPC1 PABPC4 PATL1 PNPT1 RBM11 RBMS3
